Organism: Danio rerio
Source: Alliance of Genome Resources disease annotations
Evidence codes: IEA electronic annotation

Associated genes (1):
- braf (B-Raf proto-oncogene, serine/threonine kinase): implicated via orthology, IEA based on BRAF (Hsa)

Disease: cardiofaciocutaneous syndrome 1
A cardiofaciocutaneous syndrome that has material basis in heterozygous mutation in the BRAF gene on chromosome 7q34.
Identifier: DOID:0111460
Synonyms: CFC1
Parent terms: is a autosomal dominant disease; is a cardiofaciocutaneous syndrome
